Organism: Homo sapiens
Source: DSigDB
Evidence: text mining of abstracts

Genes named with it (4):
- APP (amyloid beta precursor protein): PMID 19885829, 19885829, 19885829, 19885829, 19885829
- CASP3 (caspase 3): PMID 19715747, 23201007, 23044998, 23082001, 23804706
- GSTK1 (glutathione S-transferase kappa 1): PMID 21681839, 20055416, 22245757, 22075389, 24677708, 21851097
- SERPINA1 (serpin family A member 1): PMID 24058374, 23082001, 23082001, 20631055, 23804706, 23596995

Compound: ETHACRYNIC ACID
